Relations of Homo sapiens SHISA4 in MSigDB transcription factor motif sets, through Pathway Commons

SHISA4 has its expression controlled by LEF1; MYOD1; REPIN1; UBP1.